# antigen processing and presentation

Organism: Xenopus laevis
Source: Gene Ontology annotations
Aspect: biological process
Evidence codes: IEA electronic annotation

The process in which an antigen-presenting cell expresses antigen (peptide or lipid) on its cell surface in association with an MHC protein complex.

Genes annotated directly: acts upstream of or within, IEA (10):
cd74.L cd74.S hla-dra.L mhc2-daa.L mhc2-daal.L mhc2-dab.L mhc2-dba.L mhc2-dbb.L mhc2-dcb.L mhc2-dma.S

Further genes annotated to more specific terms (3):
- ctse.L (cathepsin E L homeolog)
- ctse.S (cathepsin E S homeolog)
- tap2.L (transporter 2, ATP-binding cassette, sub-family B (MDR/TAP) L homeolog)

Identifier: GO:0019882
Synonyms: antigen presentation; antigen processing
Parent terms: is a immune system process
Child terms with annotated genes: antigen processing and presentation of peptide or polysaccharide antigen via MHC class II (2); antigen processing and presentation of endogenous antigen (1); antigen processing and presentation of exogenous antigen (2); antigen processing and presentation of peptide antigen (3)
